# secondary alcohol metabolic process

Organism: Rattus norvegicus
Source: Gene Ontology annotations
Aspect: biological process
Evidence codes: IEA electronic annotation

The chemical reactions and pathways involving secondary alcohol.

Genes annotated directly (1):
- Sqle (squalene epoxidase): involved in, IEA

Further genes annotated to more specific terms (114):
4933405O20Rikl, AABR07021955.1, Abca1, Abca5, Abcg1, Acat2, Aco2, Akr1d1, Angptl3, Aplp2, Apoa1, Apoa2, Apoa4, Apoa5, Apob, Apoc1, Apoc3, Apoe, Apof, App, Arv1, Cat, Ccdc3, Ces1d, Cftr,
Ch25h, Cln6, Cln8, Cnpy4, Cyp11a1, Cyp11b1, Cyp11b2, Cyp1a2, Cyp27a1, Cyp39a1, Cyp46a1, Cyp51, Cyp7a1, Cyp7b1, Dhcr24, Dhcr7, Ebp, Enpp1, Errfi1, Fabp1, Fdft1, Fdps, Fdx1, Fdxr, Fech,
Fgfr1, Fgfr4, Fgl1, G6pd, Gba1, Gba2, Gpr146, Hmgcr, Hmgcs1, Hnf1a, Hsd17b7, Hsd3b7, Idh1, Idh2, Idh3a, Idh3b, Idh3g, Idi1, Il4, Insig1, Insig2, Lbr, Lcat, Ldlr, Lep,
Lepr, Lipa, Lipc, Lipe, LOC120102490, Lrp1, Lrp5, Lss, Msmo1, Mttp, Mvd, Mvk, Npc1l1, Nsdhl, Pcsk9, Pctp, Pip4p1, Pmp22, Pmvk, Pon1, Sc5d, Scap, Scarb1, Scp2, Smpd1,
Soat1, Soat2, Spatc1l, Srebf1, Star, Sult1c3, Sult2a1, Sult2b1, Tm7sf2, Tnfsf4, Tsku, Ugt1a2, Ugt1a3, Ugt1a5

Identifier: GO:1902652
Synonyms: secondary alcohol metabolism
Parent terms: is a alcohol metabolic process
Child terms with annotated genes: isocitrate metabolic process (7); cholesterol metabolic process (102); zymosterol metabolic process (17); vitamin D3 metabolic process (6); secondary alcohol biosynthetic process (34)
